multi-multicellular organism process
Rattus norvegicus, Gene Ontology annotations

A multicellular organism process which involves another multicellular organism of the same or different species.

Identifier: GO:0044706
Parent terms: is a multicellular organismal process
Child terms with annotated genes: insemination (13); penetration of zona pellucida (15); female pregnancy (294); parturition (23); regulation of brood size (3)
Aspect: biological process
Further genes annotated only to more specific terms: 334
Evidence codes: IEA electronic annotation

Genes annotated directly (1):
- Serpine2 (serpin family E member 2): involved in, IEA
